Organism: Homo sapiens
Source: Human Phenotype Ontology gene annotations

Genes with this phenotype in their diseases (15):
- NRAS (NRAS proto-oncogene, GTPase): autoimmune lymphoproliferative syndrome type 4 (OMIM:614470)
- CD27 (CD27 molecule): lymphoproliferative syndrome 2 (OMIM:615122, 9/25)
- ADA2 (adenosine deaminase 2): deficiency of adenosine deaminase 2 (OMIM:615688, 3/9)
- LRBA (LPS responsive beige-like anchor protein): combined immunodeficiency due to LRBA deficiency (OMIM:614700, 1/5)
- MCM4 (minichromosome maintenance complex component 4): primary immunodeficiency with natural-killer cell deficiency and adrenal insufficiency (OMIM:609981)
- ZAP70 (zeta chain of T cell receptor associated protein kinase 70): Combined immunodeficiency due to ZAP70 deficiency (ORPHA:911, very rare)
- PRKCD (protein kinase C delta): autoimmune lymphoproliferative syndrome, type III caused by mutation in PRKCD (OMIM:615559, 2/3)
- STK4 (serine/threonine kinase 4): combined immunodeficiency due to STK4 deficiency (OMIM:614868, 1/4)
- WAS (WASP actin nucleation promoting factor): Wiskott-Aldrich syndrome (OMIM:301000, 2/11)
- CTPS1 (CTP synthase 1): combined immunodeficiency due to CTPS1 deficiency (OMIM:615897, 1/5)
- MAGT1 (magnesium transporter 1): X-linked immunodeficiency with magnesium defect, Epstein-Barr virus infection and neoplasia (OMIM:300853, 2/2)
- IL2RG (interleukin 2 receptor subunit gamma): T-B+NK- severe combined immunodeficiency due to gamma chain deficiency (ORPHA:276, very rare)
- SMARCAL1 (SNF2 related chromatin remodeling annealing helicase 1): Schimke immuno-osseous dysplasia (ORPHA:1830, very rare)
- ITK (IL2 inducible T cell kinase): lymphoproliferative syndrome 1 (OMIM:613011, 1/2)
- CD70 (CD70 molecule): severe combined immunodeficiency due to CD70 deficiency (OMIM:618261)

Further genes annotated to more specific terms (1):
- MYD88 (MYD88 innate immune signal transduction adaptor)

Phenotype: Lymphoproliferative disorder
Identifier: HP:0005523
Parent terms: is a Hematological neoplasm
Child terms with annotated genes: Monoclonal elevation of circulating IgM concentration (1)
